aster (GO:0005818)
Mus musculus, miEAA, GO Annotations indirect mature

microRNAs (4):
- mmu-miR-3100-3p
- mmu-miR-15a-5p
- mmu-miR-758-3p
- mmu-miR-425-5p
